Gene set: mir1258
Species: Homo sapiens
Database: Harmonizome dataset GeneRIF Biological Term Annotations
Description: microRNA 1258. microRNAs (miRNAs) are short (20-24 nt) non-coding RNAs that are involved in post-transcriptional regulation of gene expression in multicellular organisms by affecting both the stability and translation of mRNAs. miRNAs are transcribed by RNA polymerase II as part of capped and polyadenylated primary transcripts (pri-miRNAs) that can be either protein-coding or non-coding. The primary transcript is cleaved by the Drosha ribonuclease III enzyme to produce an approximately 70-nt stem-loop precursor miRNA (pre-miRNA), which is further cleaved by the cytoplasmic Dicer ribonuclease to generate the mature miRNA and antisense miRNA star (miRNA*) products. The mature miRNA is incorporated into a RNA-induced silencing complex (RISC), which recognizes target mRNAs through imperfect base pairing with the miRNA and most commonly results in translational inhibition or destabilization of the target mRNA. The RefSeq represents the predicted microRNA stem-loop. [provided by RefSeq, Sep 2009] (NCBI Entrez Gene Database, 100302172)
Set type: biological term
Association: gene-biological term associations from literature-supported statements describing functions of genes
Measurement: association by literature curation

Genes (2):
MIR1258, HPSE
